Organism: Danio rerio
Source: Alliance of Genome Resources disease annotations
Evidence codes: IEA electronic annotation

Associated genes (1):
- yrdc (yrdC N(6)-threonylcarbamoyltransferase domain containing): implicated via orthology, IEA based on YRDC (Hsa)

Disease: Galloway-Mowat syndrome 10
A Galloway-Mowat syndrome characterized by onset of symptoms soon after birth that has material basis in homozygous or compound heterozygous mutation in the YRDC gene on chromosome 1p34.
Identifier: DOID:0061293
Synonyms: GAMOS10; YRDC-RELATED CONDITION
Parent terms: is a autosomal recessive disease; is a Galloway-Mowat syndrome
